# primary ciliary dyskinesia 35

Organism: Xenopus laevis
Source: Alliance of Genome Resources disease annotations
Evidence codes: IEA electronic annotation

A primary ciliary dyskinesia that is characterized by autosomal recessive inheritance with absent outer dynein arms, immotile cilia, variable occurence of laterality defects and recurrent upper and lower respiratory infections and has material basis in homozygous mutation in the TTC25 gene on chromosome 17q21.

Associated genes (1):
- odad4.L (outer dynein arm docking complex subunit 4 L homeolog): implicated via orthology, IEA based on ODAD4 (Hsa)

Identifier: DOID:0110620
Synonyms: CILD35; ODAD4-RELATED CONDITION; primary ciliary dyskinesia 35 with or without situs inversus
Parent terms: is a primary ciliary dyskinesia
